# netrin-activated signaling pathway

Organism: Sus scrofa
Source: Gene Ontology annotations
Aspect: biological process
Evidence codes: IEA electronic annotation

The series of molecular signals initiated by the binding of a netrin protein to its receptor on the surface of the target cell, and ending with the regulation of a downstream cellular process, e.g. transcription. Netrins can act as chemoattractant signals for some cells and chemorepellent signals for others. Netrins also have roles outside of cell and axon guidance.

Genes annotated directly: involved in, IEA (7):
- DSCAM (DS cell adhesion molecule)
- TUBB3 (tubulin beta 3 class III)
- UNC5A (unc-5 netrin receptor A)
- UNC5B (unc-5 netrin receptor B)
- UNC5C (unc-5 netrin receptor C)
- UNC5CL (unc-5 family C-terminal like)
- UNC5D (unc-5 netrin receptor D)

Identifier: GO:0038007
Synonyms: netrin signaling pathway; netrin-activated signal transduction pathway; netrin-activated signalling pathway; netrin-mediated signaling pathway
Parent terms: is a cell surface receptor signaling pathway
